Disease: familial Behcet-like autoinflammatory syndrome 1
Species: Rattus norvegicus
Database: Alliance of Genome Resources disease annotations
Description: A primary immunodeficiency disease that is characterized by characterized by ulceration of mucosal surfaces, particularly in the oral and genital areas and that has material basis in heterozygous mutation in the TNFAIP3 gene on chromosome 6q23.
Identifier: DOID:0080944
Synonyms: A20 haploinsufficiency; AIFBL1; AISBL; TNFAIP3-RELATED CONDITION; TNFAIP3-RELATED DISORDERS
Parent terms: is a autosomal dominant disease; is a Familial Behcet-Like Autoinflammatory Syndrome
Evidence codes: IEA electronic annotation

Associated genes (1):
- Tnfaip3 (TNF alpha induced protein 3): implicated via orthology, IEA based on TNFAIP3 (Hsa)
